Organism: Homo sapiens
Source: miEAA, miRTarBase mature

microRNAs (130):
- hsa-let-7b-5p
- hsa-miR-101-5p
- hsa-miR-106b-5p
- hsa-miR-122-5p
- hsa-miR-1229-3p
- hsa-miR-125a-3p
- hsa-miR-126-5p
- hsa-miR-1275
- hsa-miR-128-3p
- hsa-miR-130a-3p
- hsa-miR-130b-3p
- hsa-miR-155-5p
- hsa-miR-17-5p
- hsa-miR-181a-5p
- hsa-miR-181b-5p
- hsa-miR-181c-5p
- hsa-miR-181d-5p
- hsa-miR-192-5p
- hsa-miR-194-3p
- hsa-miR-197-3p
- hsa-miR-20a-5p
- hsa-miR-20b-5p
- hsa-miR-21-5p
- hsa-miR-2115-5p
- hsa-miR-215-3p
- hsa-miR-215-5p
- hsa-miR-216a-3p
- hsa-miR-26b-5p
- hsa-miR-27a-3p
- hsa-miR-27b-3p
- hsa-miR-301a-3p
- hsa-miR-301b-3p
- hsa-miR-302c-5p
- hsa-miR-3135b
- hsa-miR-3143
- hsa-miR-3147
- hsa-miR-3149
- hsa-miR-3170
- hsa-miR-3183
- hsa-miR-330-3p
- hsa-miR-342-5p
- hsa-miR-3652
- hsa-miR-3663-5p
- hsa-miR-3666
- hsa-miR-3681-3p
- hsa-miR-370-5p
- hsa-miR-371a-5p
- hsa-miR-371b-5p
- hsa-miR-372-5p
- hsa-miR-373-5p
- hsa-miR-3929
- hsa-miR-3934-5p
- hsa-miR-3977
- hsa-miR-4264
- hsa-miR-4278
- hsa-miR-4295
- hsa-miR-4423-5p
- hsa-miR-4425
- hsa-miR-4430
- hsa-miR-4447
- hsa-miR-4472
- hsa-miR-4477a
- hsa-miR-4478
- hsa-miR-4525
- hsa-miR-454-3p
- hsa-miR-4651
- hsa-miR-4664-5p
- hsa-miR-4665-5p
- hsa-miR-4716-5p
- hsa-miR-4723-3p
- hsa-miR-4723-5p
- hsa-miR-4795-3p
- hsa-miR-4797-3p
- hsa-miR-496
- hsa-miR-5010-5p
- hsa-miR-504-3p
- hsa-miR-516a-3p
- hsa-miR-516b-3p
- hsa-miR-5190
- hsa-miR-519d-3p
- hsa-miR-520d-5p
- hsa-miR-524-5p
- hsa-miR-543
- hsa-miR-548at-5p
- hsa-miR-548az-5p
- hsa-miR-548t-5p
- hsa-miR-5572
- hsa-miR-5587-5p
- hsa-miR-5693
- hsa-miR-600
- hsa-miR-6073
- hsa-miR-608
- hsa-miR-6131
- hsa-miR-616-5p
- hsa-miR-625-5p
- hsa-miR-632
- hsa-miR-6501-5p
- hsa-miR-6728-3p
- hsa-miR-6737-5p
- hsa-miR-6747-5p
- hsa-miR-6756-5p
- hsa-miR-6766-5p
- hsa-miR-6769b-3p
- hsa-miR-6773-3p
- hsa-miR-6782-5p
- hsa-miR-6789-5p
- hsa-miR-6801-5p
- hsa-miR-6812-5p
- hsa-miR-6816-3p
- hsa-miR-6819-5p
- hsa-miR-6824-5p
- hsa-miR-6825-5p
- hsa-miR-6843-3p
- hsa-miR-6848-3p
- hsa-miR-6855-5p
- hsa-miR-6870-5p
- hsa-miR-6894-5p
- hsa-miR-7106-5p
- hsa-miR-7111-3p
- hsa-miR-7111-5p
- hsa-miR-7154-3p
- hsa-miR-7162-5p
- hsa-miR-744-3p
- hsa-miR-764
- hsa-miR-765
- hsa-miR-766-5p
- hsa-miR-7847-3p
- hsa-miR-8080
- hsa-miR-92a-2-5p
- hsa-miR-93-5p

microRNA set: NAA50
